Organism: Macaca mulatta
Source: Gene Ontology annotations
Aspect: molecular function
Evidence codes: IEA electronic annotation

Genes annotated directly (1):
- SIRT2 (sirtuin 2): enables, IEA

GO term: histone methacryllysine demethacrylase activity
Catalysis of the reaction: N6-methacrylyl-L-lysyl-[histone] + H2O = 2-methylprop-2-enoate + L-lysyl-[histone].
Identifier: GO:0140219
Parent terms: is a histone modifying activity
